# CHEMBL204357

Organism: Homo sapiens
Source: DSigDB
Evidence: Therapeutic Target Database

Inhibitor (9):
- ADAM17 (ADAM metallopeptidase domain 17)
- APP (amyloid beta precursor protein)
- MMP1 (matrix metallopeptidase 1)
- MMP13 (matrix metallopeptidase 13)
- MMP14 (matrix metallopeptidase 14)
- MMP2 (matrix metallopeptidase 2)
- MMP21 (matrix metallopeptidase 21)
- MMP7 (matrix metallopeptidase 7)
- MMP9 (matrix metallopeptidase 9)
